PKDCC (protein kinase domain containing, cytoplasmic)
Homo sapiens, KEA3, BioGRID 2021 library

Content: binding partners from BioGRID

Interacting proteins (3):
- HNRNPH1 (heterogeneous nuclear ribonucleoprotein H1)
- POMK (protein O-mannose kinase)
- TRIM25 (tripartite motif containing 25)
